# somatic hypermutation of immunoglobulin genes

Organism: Sus scrofa
Source: Gene Ontology annotations
Aspect: biological process
Evidence codes: IBA biological aspect of ancestor; IEA electronic annotation

Mutations occurring somatically that result in amino acid changes in the rearranged V regions of immunoglobulins.

Genes annotated directly (3):
- HMCES (5-hydroxymethylcytosine binding, ES cell specific): involved in, IBA; IEA
- MLH1 (mutL homolog 1): involved in, IBA
- PMS2 (PMS1 homolog 2, mismatch repair system component): involved in, IBA

Genes annotated directly: involved in, IEA (5):
REV1, SAMHD1, MCM3AP, AICDA, POLQ

Identifier: GO:0016446
Synonyms: somatic hypermutation of antibody genes
Parent terms: is a somatic diversification of immune receptors via somatic mutation; is a somatic diversification of immunoglobulins
